Organism: Homo sapiens
Source: Probes & Drugs

Targets (5):
- PTPN11 (protein tyrosine phosphatase non-receptor type 11): biochemical pActivity 4.5
- PTPN7 (protein tyrosine phosphatase non-receptor type 7): biochemical pActivity 4.87
- POLB (DNA polymerase beta): biochemical pActivity 4.65
- AMPC: biochemical pActivity 5.45
- KDM4E (lysine demethylase 4E): biochemical pActivity 4.4

Compound: WAY-332442
